Organism: Danio rerio
Source: Alliance of Genome Resources disease annotations
Evidence codes: IEA electronic annotation

Associated genes (13):
- cnp (2',3'-cyclic nucleotide 3' phosphodiesterase): implicated via orthology, IEA based on Cnp (Rno)
- f2 (coagulation factor II, thrombin): implicated via orthology, IEA based on F2 (Hsa)
- fabp2 (fatty acid binding protein 2, intestinal): implicated via orthology, IEA based on FABP2 (Hsa)
- il10 (interleukin 10): implicated via orthology, IEA based on IL10 (Hsa)
- mfn2 (mitofusin 2): implicated via orthology, IEA based on Mfn2 (Rno)
- mmp30 (matrix metallopeptidase 30): implicated via orthology, IEA based on MMP3 (Hsa)
- mt2 (metallothionein 2): implicated via orthology, IEA based on MT2A (Hsa)
- mthfr (methylenetetrahydrofolate reductase (NAD(P)H)): implicated via orthology, IEA based on MTHFR (Hsa)
- nr1h3 (nuclear receptor subfamily 1, group H, member 3): marker via orthology, IEA based on NR1H3 (Hsa)
- pla2g7 (phospholipase A2, group VII (platelet-activating factor acetylhydrolase, plasma)): marker via orthology, IEA based on PLA2G7 (Hsa)
- ptgis (prostaglandin I2 (prostacyclin) synthase): implicated via orthology, IEA based on PTGIS (Hsa)
- tlr4ba (toll-like receptor 4b, duplicate a): implicated via orthology, IEA based on Tlr4 (Rno)
- vcam1b (vascular cell adhesion molecule 1b): implicated via orthology, IEA based on Vcam1 (Rno)

Disease: carotid stenosis
Narrowing or stricture of any part of the CAROTID ARTERIES, most often due to atherosclerotic plaque formation. Ulcerations may form in atherosclerotic plaques and induce THROMBUS formation. Platelet or cholesterol emboli may arise from stenotic carotid lesions and induce a TRANSIENT ISCHEMIC ATTACK; CEREBROVASCULAR ACCIDENT; or temporary blindness (AMAUROSIS FUGAX). (From Adams et al., Principles of Neurology, 6th ed, pp 822-3)
Identifier: DOID:13001
Synonyms: Carotid Artery Narrowing; Carotid Artery Narrowings; Carotid Artery Plaque; Carotid Artery Plaques; Carotid Artery Stenoses; Carotid Artery Stenosis
Parent terms: is a carotid artery disease; is a Arterial Occlusive Diseases
